Organism: Homo sapiens
Source: Enrichr library Rare Diseases AutoRIF ARCHS4 Predictions
Set type: genes associated with a disease
Resource: https://amp.pharm.mssm.edu/geneshot/

Genes (200):
ABL1, ACO1, ACTN1, ACTN4, ACVRL1, ADAM15, ADAM9, ADCY6, ADGRA2, AKT1, ANGPTL2, ANO6, APH1A, APLP2, APP, ARHGEF11, ARHGEF17, BCAR1, BOK, C1R, C1S, CAPN2, CAPNS1, CAVIN1, CD151,
CD248, CD81, CDC42BPB, CDC42EP1, CENPB, CEP170B, CHPF, CHPF2, CKAP4, CLMP, CNOT12, COL16A1, COL18A1, COL4A2, COL5A1, COL5A2, COL6A1, COL6A2, CREB3L1, CRIM1, CRTAP, CTNNA1, CTNND1, CYB5R3, CYBRD1,
CYFIP1, DAB2IP, DAG1, DDR2, DOCK1, DOCK6, DVL3, ECE1, EFEMP2, EHD2, EMILIN1, ENG, EPAS1, EPB41L2, ERF, EVC, EXT1, FBLN2, FKBP10, FLNA, FLNB, FSTL1, GANAB, GAS6, GASK1B,
GNA11, GNG12, GNS, GPR107, GSN, H6PD, HDLBP, HEG1, HSPG2, HTRA1, IGFBP4, IL13RA1, IL6ST, INF2, INPPL1, ITGB1, ITGB5, JCAD, KANK2, KDELR1, KIF1C, KIRREL1, LAMA4, LAMB1, LAMB2,
LAMC1, LAMP1, LASP1, LIMA1, LMNA, LRP1, LRP10, LRP5, LTBP2, LTBP3, LZTS2, MAP3K6, MARVELD1, MCAM, MGAT1, MGAT4B, MINK1, MLEC, MMP14, MMP2, MOGS, MRC2, MXRA8, MYH9, MYL9,
MYO1C, MYO1D, MYOF, NAGLU, NBL1, NCOR2, NDST1, NECTIN2, NFE2L1, NHERF2, NIBAN2, NID1, NUCB1, P4HB, PALM2AKAP2, PARVA, PDGFRB, PLCB3, PLOD1, PLXNB2, PLXND1, PTK7, PTPRM, PVR, PXDC1,
PXDN, RAB11FIP5, RCN3, RETSAT, RHBDF1, RHOC, RRAS, RRBP1, SASH1, SDF4, SEC61A1, SELENON, SERPINH1, SH3BP4, SH3D19, SH3PXD2A, SH3PXD2B, SHC1, SKI, SLC12A4, SLC38A10, SLC39A7, SLC4A2, SMTN, SNX33,
SNX9, SORBS3, SPSB1, SPTBN1, SURF4, TAOK2, TBC1D9B, TFE3, TGFBR2, TIMP2, TM9SF3, TMBIM1, TMEM184B, TMEM63B, TNS1, TNS2, TNS3, TPM4, TRIM8, TSPAN9, VASN, WDR1, YAP1, ZC3H7B, ZDHHC5

Set: Norrie disease
